Organism: Caenorhabditis elegans
Source: Gene Ontology annotations
Aspect: molecular function
Evidence codes: IBA biological aspect of ancestor; IDA direct assay; IEA electronic annotation; IMP mutant phenotype; ISS sequence or structural similarity; NAS non-traceable author statement; TAS traceable author statement

Genes annotated directly (17):
- pbrm-1 (Bromo domain-containing protein;HMG box domain-containing protein): enables, IEA; IBA
- lin-59 (putative histone-lysine N-methyltransferase lin-59): enables, IEA
- zfp-1 (Zinc finger protein zfp-1): enables, IDA PMID:23263989; ISS PMID:11904378
- sptf-3 (Specificity protein transcription factor 3): enables, IDA PMID:23851392
- gfl-1 (YEATS domain-containing protein): enables, ISS PMID:11904378
- hsf-1 (Heat shock transcription factor hsf-1): enables, IMP PMID:26759377
- chd-3 (Chromodomain-helicase-DNA-binding protein 3 homolog): enables, TAS PMID:10704416; IBA
- let-504 (NF-kappa-B-activating protein C-terminal domain-containing protein): enables, IEA
- F53E4.1 (Kelch domain-containing protein 10;Kelch domain-containing protein 3): enables, IEA; IBA
- fos-1 (Transcription factor fos-1): enables, IDA (has input kreg-1) PMID:23437011
- tdp-1 (Tar DNA-binding protein homolog 1): enables, IDA PMID:29760282
- egl-27 (Egg-laying defective protein 27;GATA-type domain-containing protein): enables, IDA PMID:23271974; IEA
- camt-1 (Calmodulin-binding transcription activator homolog 1): enables, IDA PMID:34499028
- lin-40 (DIOX_N domain-containing protein;ELM2 domain-containing protein): enables, IEA
- R151.8 (Myb-like domain-containing protein): enables, IEA; IBA
- hpl-2 (Chromobox protein homolog hpl-2): enables, IDA (has input odr-1; part of olfactory learning) PMID:23993094; IDA PMID:25467431; IDA PMID:29760282; IEA
- ctf-4 (WDHD1/CFT4 second beta-propeller domain-containing protein): enables, IBA; ISS PMID:19846659

Genes annotated directly: enables, IBA (47):
rec-8 smrd-1 spr-5 lex-1 spat-3 chd-1 swd-2.2 lin-61 lron-7 scc-1 uri-1 btf-1 wac-1.1 mes-2 isw-1 Y48E1C.1 mys-4 pqn-15 mix-1 lsy-12 scc-2 jmjd-5 ceh-91 kle-2 swsn-6
csb-1 pafo-1 swsn-4 chd-7 nap-1 C37H5.5 cec-3 hpl-1 ada-2 spr-2 evl-18 taf-2 scc-3 mbtr-1 let-418 lsd-1 ccep-290 cec-1 cec-6 coh-1 swd-2.1 sor-3

Complexes and other annotated entities (3):
- Nuclear mitotic cohesin complex: enables, IDA PMID:12827206
- PCNA homotrimer: enables, NAS PMID:19146848
- ZFP-1(AF10)/DOT-1 complex: enables, NAS PMID:23806335

Further genes annotated to more specific terms (35):
- arp-6 (Actin-like protein C08B11.6)
- C18B2.4 (GRAM domain-containing protein)
- cbp-1 (Protein cbp-1)
- cec-7 (Chromo domain-containing protein)
- emb-5 (Suppressor of Ty 6 homolog)
- hil-1 (Histone H1.X)
- hil-2 (Histone H1.2)
- hil-3 (Histone H1.3)
- hil-4 (Histone H1.4)
- hil-5 (Histone H1.5)
- hil-6 (Putative histone H1.6)
- hira-1 (Protein HIRA;Protein HIRA-like C-terminal domain-containing protein)
- his-24 (Histone 24)
- hmg-3 (FACT complex subunit ssrp1-B)
- hmg-4 (FACT complex subunit SSRP1-A)
- jmjd-3.1 (JmjC domain-containing protein;Lysine-specific demethylase jmjd-3.1)
- jmjd-3.2 (JmjC domain-containing protein)
- jmjd-3.3 (JmjC domain-containing protein)
- lem-2 (LEM protein 2)
- let-526 (ARID domain-containing protein)
- let-765 (Protein strawberry notch homolog)
- mes-6 (Polycomb protein mes-6)
- mrg-1 (Mortality factor related protein 1)
- picd-1 (Pry-1 Interacting and CABIN1 Domain containing)
- pole-3 (DNA polymerase epsilon subunit 3)
- pwp-1 (WD_REPEATS_REGION domain-containing protein)
- rbm-39 (RRM domain-containing protein)
- sca-1 (Calcium-transporting ATPase)
- spt-16 (FACT complex subunit spt-16)
- T02C1.2 (RING-type E3 ubiquitin transferase)
- taf-10 (Transcription initiation factor TFIID subunit 10)
- utx-1 (JmjC domain-containing protein)
- wbp-2 (GRAM domain-containing protein)
- Y32H12A.8 (WDR59/RTC1-like RING zinc finger domain-containing protein)
- zhit-1 (HIT-type domain-containing protein)

GO term: chromatin binding
Binding to chromatin, the network of fibers of DNA, protein, and sometimes RNA, that make up the chromosomes of the eukaryotic nucleus during interphase.
Identifier: GO:0003682
Parent terms: is a binding
Child terms with annotated genes: chromatin DNA binding (21); nucleosome binding (19); promoter-specific chromatin binding (4)
